Organism: Homo sapiens
Source: Enrichr library GWAS Catalog 2025
Set type: genes mapped to variants associated with a trait
Resource: https://www.ebi.ac.uk/gwas

Genes (21):
ANKFN1, ARHGEF1, CLCA2, CMTM7, COL24A1, DPYS, DSCAM, DSN1, EYS, GRIN2A, L3MBTL4, LUZP2, MTR, MYO1B, ODF2L, OPCML, RFLNA, SLIT3, TAFA5, WASF3, WDR27

Set: HALLUX VALGUS
